Gene set: PMC7042269-41598 2020 60228 MOESM6 ESM.xlsx-GWAS Nn Pos Switch GSE47460-NEK6 NEK6
Species: Homo sapiens
Database: Enrichr library Rummagene kinases
Study: PMC7042269, GSE47460
Set type: gene sets mined from supplementary tables of open-access papers
Resource: https://rummagene.com/

Genes (10):
- ATP6V0B (ATPase H+ transporting V0 subunit b)
- BID (BH3 interacting domain death agonist)
- E2F3 (E2F transcription factor 3)
- HSPA4 (heat shock protein family A (Hsp70) member 4)
- KCND3 (potassium voltage-gated channel subfamily D member 3)
- NANS (N-acetylneuraminate synthase)
- NUS1 (NUS1 dehydrodolichyl diphosphate synthase subunit)
- PPIF (peptidylprolyl isomerase F)
- RUNX1 (RUNX family transcription factor 1)
- TTYH3 (tweety family member 3)
